Organism: Homo sapiens
Source: Enrichr library lncHUB lncRNA Co-Expression
Set type: genes whose expression correlates most with the named gene across public RNA-seq samples
Resource: https://amp.pharm.mssm.edu/lnchub/

Genes (100):
ADCY2, ADCY8, ADCYAP1R1, AHCYL1, ALDOC, AMER2, APBA2, ASB3, ATP1A2, C14orf132, C1orf94, CACNG7, CADM2, CDH20, CLIP2, CLIP3, CNRIP1, CSMD2, CTNND2, DAAM2, DCLK2, DENND5A, DIPK1A, DISP3, EEPD1,
ENHO, ETNPPL, FAM107A, FEZ1, FMN2, FRMD5, FRMPD3, FUT9, GALNT13, GALNT8, GPM6A, GPM6B, GPRC5B, GRIK4, HEPACAM, IL11, IL17D, IL9, JAKMIP2, KCNA6, KCND2, KCNN3, KIF1B, KLHL25, KLHL32,
LASP1NB, LIX1, LLGL1, LUZP2, MIR9-1HG, MRO, MTSS2, NCAM1, NDRG2, NKAIN4, NTRK2, NTSR2, OPHN1, P2RY12, PCDH15, PCYT1B, PDE4DIP, PEA15, PHYHIPL, POU3F4, PRTFDC1, PSAT1, QKI, RAB41, RASL10A,
RFTN2, RFX4, RTN1, SALL2, SH3GL2, SLC15A2, SLC25A26, SLC25A48, SLC25A53, SLCO1C1, SMOC1, SMOX, SNN, SPACDR, SPARCL1, STOX1, SYTL4, TAFA5, THRA, TIMP4, TJP2, TMOD2, TSC22D4, TTYH1, WASF3

Gene set: LINC02017
